# autosomal dominant intellectual developmental disorder 30

Organism: Drosophila melanogaster
Source: Alliance of Genome Resources disease annotations
Evidence codes: IEA electronic annotation

An autosomal dominant intellectual developmental disorder that has material basis in an autosomal dominant mutation of the ZMYND11 gene on chromosome 10p15.3.

Associated genes (1):
- CG8569 (uncharacterized protein): implicated via orthology, IEA based on ZMYND11 (Hsa)

Identifier: DOID:0070060
Synonyms: autosomal dominant intellectual developmental disorder-30 with speech delay and behavioral abnormalities; autosomal dominant intellectual disability 30; autosomal dominant mental retardation 30; autosomal dominant non-syndromic intellectual disability 30; MRD30; ZMYND11-related condition
Parent terms: is a autosomal dominant intellectual developmental disorder
